UBTF (upstream binding transcription factor)
Homo sapiens, TransmiR v3, ChIP-seq

Level 1: binding at a predicted promoter (267):
hsa-let-7f-2, hsa-let-7i, hsa-mir-101-1, hsa-mir-10392, hsa-mir-10393, hsa-mir-10394, hsa-mir-10396a, hsa-mir-10396b, hsa-mir-10397, hsa-mir-10398, hsa-mir-10399, hsa-mir-10400, hsa-mir-10401, hsa-mir-106b, hsa-mir-107, hsa-mir-11401, hsa-mir-1183, hsa-mir-1184-1, hsa-mir-1184-2, hsa-mir-1184-3, hsa-mir-1199, hsa-mir-1205, hsa-mir-1206, hsa-mir-1207, hsa-mir-12115,
hsa-mir-12121, hsa-mir-12122, hsa-mir-12127, hsa-mir-12128, hsa-mir-12130, hsa-mir-12132, hsa-mir-12133, hsa-mir-12135, hsa-mir-12136, hsa-mir-1225, hsa-mir-1227, hsa-mir-1228, hsa-mir-1234, hsa-mir-1243, hsa-mir-1250, hsa-mir-1271, hsa-mir-1284, hsa-mir-1288, hsa-mir-1289-1, hsa-mir-129-2, hsa-mir-1301, hsa-mir-1302-10, hsa-mir-1302-2, hsa-mir-1302-3, hsa-mir-1302-9,
hsa-mir-1305, hsa-mir-1343, hsa-mir-139, hsa-mir-1469, hsa-mir-1538, hsa-mir-15a, hsa-mir-15b, hsa-mir-16-1, hsa-mir-16-2, hsa-mir-1843, hsa-mir-185, hsa-mir-1913, hsa-mir-1915, hsa-mir-195, hsa-mir-196a-1, hsa-mir-197, hsa-mir-204, hsa-mir-21, hsa-mir-2110, hsa-mir-23a, hsa-mir-24-2, hsa-mir-2467, hsa-mir-25, hsa-mir-26a-1, hsa-mir-26a-2,
hsa-mir-27a, hsa-mir-3064, hsa-mir-3126, hsa-mir-3134, hsa-mir-3143, hsa-mir-3153, hsa-mir-3155a, hsa-mir-3161, hsa-mir-3180-1, hsa-mir-3180-2, hsa-mir-3180-3, hsa-mir-3180-4, hsa-mir-3180-5, hsa-mir-3183, hsa-mir-3188, hsa-mir-3195, hsa-mir-3196, hsa-mir-32, hsa-mir-3200, hsa-mir-320b-1, hsa-mir-330, hsa-mir-338, hsa-mir-34a, hsa-mir-3605, hsa-mir-3609,
hsa-mir-3610, hsa-mir-3613, hsa-mir-3648-1, hsa-mir-3648-2, hsa-mir-3649, hsa-mir-3650, hsa-mir-3659, hsa-mir-3661, hsa-mir-3664, hsa-mir-3671, hsa-mir-3680-2, hsa-mir-3688-2, hsa-mir-3908, hsa-mir-3913-1, hsa-mir-3913-2, hsa-mir-3921, hsa-mir-3975, hsa-mir-4292, hsa-mir-4304, hsa-mir-4429, hsa-mir-4440, hsa-mir-4441, hsa-mir-4442, hsa-mir-4444-1, hsa-mir-4469,
hsa-mir-4473, hsa-mir-4474, hsa-mir-4488, hsa-mir-4496, hsa-mir-4514, hsa-mir-4515, hsa-mir-4520-2, hsa-mir-4522, hsa-mir-4632, hsa-mir-4637, hsa-mir-4638, hsa-mir-4641, hsa-mir-4642, hsa-mir-4657, hsa-mir-4660, hsa-mir-4664, hsa-mir-4665, hsa-mir-4666a, hsa-mir-4667, hsa-mir-4669, hsa-mir-4677, hsa-mir-4678, hsa-mir-4681, hsa-mir-4688, hsa-mir-4726,
hsa-mir-4728, hsa-mir-4731, hsa-mir-4734, hsa-mir-4737, hsa-mir-4742, hsa-mir-4746, hsa-mir-4754, hsa-mir-4757, hsa-mir-4762, hsa-mir-4764, hsa-mir-4793, hsa-mir-4794, hsa-mir-4795, hsa-mir-4796, hsa-mir-4797, hsa-mir-4800, hsa-mir-4802, hsa-mir-483, hsa-mir-497, hsa-mir-4999, hsa-mir-5002, hsa-mir-5047, hsa-mir-505, hsa-mir-5093, hsa-mir-5194,
hsa-mir-548ak, hsa-mir-548au, hsa-mir-548f-2, hsa-mir-548f-3, hsa-mir-548t, hsa-mir-548v, hsa-mir-563, hsa-mir-564, hsa-mir-568, hsa-mir-5692c-2, hsa-mir-5693, hsa-mir-5696, hsa-mir-5699, hsa-mir-5703, hsa-mir-5707, hsa-mir-5708, hsa-mir-5787, hsa-mir-581, hsa-mir-582, hsa-mir-604, hsa-mir-606, hsa-mir-6073, hsa-mir-6080, hsa-mir-6083, hsa-mir-6084,
hsa-mir-6089-1, hsa-mir-6090, hsa-mir-6129, hsa-mir-613, hsa-mir-6132, hsa-mir-620, hsa-mir-626, hsa-mir-634, hsa-mir-6504, hsa-mir-6505, hsa-mir-651, hsa-mir-6511a-2, hsa-mir-6511b-1, hsa-mir-6529, hsa-mir-657, hsa-mir-659, hsa-mir-661, hsa-mir-663a, hsa-mir-670, hsa-mir-6716, hsa-mir-6724-1, hsa-mir-6724-2, hsa-mir-6724-3, hsa-mir-6724-4, hsa-mir-6728,
hsa-mir-6737, hsa-mir-6745, hsa-mir-6753, hsa-mir-6756, hsa-mir-6759, hsa-mir-6770-2, hsa-mir-6772, hsa-mir-6773, hsa-mir-6780b, hsa-mir-6787, hsa-mir-6789, hsa-mir-6791, hsa-mir-6802, hsa-mir-6803, hsa-mir-6804, hsa-mir-6815, hsa-mir-6835, hsa-mir-6839, hsa-mir-6859-2, hsa-mir-6880, hsa-mir-6889, hsa-mir-6893, hsa-mir-7-1, hsa-mir-7-3, hsa-mir-7155,
hsa-mir-7703, hsa-mir-7706, hsa-mir-7846, hsa-mir-7854, hsa-mir-8057, hsa-mir-8063, hsa-mir-8065, hsa-mir-8075, hsa-mir-8082, hsa-mir-92b, hsa-mir-93, hsa-mir-938, hsa-mir-9718, hsa-mir-98, hsa-mir-9901, hsa-mir-9903, hsa-mir-9986

Level 2: binding at a promoter supported by high-throughput data (414):
hsa-let-7g, hsa-mir-103a-1, hsa-mir-103a-2, hsa-mir-1180, hsa-mir-1204, hsa-mir-1226, hsa-mir-1229, hsa-mir-1233-1, hsa-mir-1233-2, hsa-mir-1236, hsa-mir-1237, hsa-mir-1238, hsa-mir-1248, hsa-mir-1253, hsa-mir-1255a, hsa-mir-1255b-2, hsa-mir-1258, hsa-mir-1266, hsa-mir-1267, hsa-mir-1273c, hsa-mir-1273d, hsa-mir-1273f, hsa-mir-1273g, hsa-mir-1276, hsa-mir-1278,
hsa-mir-128-1, hsa-mir-1281, hsa-mir-1285-1, hsa-mir-1286, hsa-mir-1290, hsa-mir-1291, hsa-mir-1292, hsa-mir-1296, hsa-mir-1302-11, hsa-mir-1302-4, hsa-mir-1302-5, hsa-mir-1322, hsa-mir-146a, hsa-mir-148b, hsa-mir-149, hsa-mir-151a, hsa-mir-153-2, hsa-mir-1537, hsa-mir-1539, hsa-mir-17, hsa-mir-1825, hsa-mir-188, hsa-mir-18a, hsa-mir-1908, hsa-mir-191,
hsa-mir-1914, hsa-mir-19a, hsa-mir-19b-1, hsa-mir-20a, hsa-mir-2116, hsa-mir-2277, hsa-mir-26b, hsa-mir-2909, hsa-mir-29b-2, hsa-mir-29c, hsa-mir-30c-1, hsa-mir-30e, hsa-mir-3115, hsa-mir-3116-1, hsa-mir-3121, hsa-mir-3125, hsa-mir-3128, hsa-mir-3132, hsa-mir-3133, hsa-mir-3135a, hsa-mir-3136, hsa-mir-3137, hsa-mir-3139, hsa-mir-3140, hsa-mir-3142,
hsa-mir-3150a, hsa-mir-3157, hsa-mir-3160-1, hsa-mir-3170, hsa-mir-3173, hsa-mir-3176, hsa-mir-3177, hsa-mir-3179-1, hsa-mir-3179-4, hsa-mir-3189, hsa-mir-3192, hsa-mir-3193, hsa-mir-3194, hsa-mir-320a, hsa-mir-320b-2, hsa-mir-33a, hsa-mir-340, hsa-mir-3611, hsa-mir-3614, hsa-mir-3615, hsa-mir-362, hsa-mir-3646, hsa-mir-3651, hsa-mir-3657, hsa-mir-3658,
hsa-mir-3662, hsa-mir-3677, hsa-mir-3679, hsa-mir-3680-1, hsa-mir-3684, hsa-mir-3692, hsa-mir-375, hsa-mir-378d-2, hsa-mir-378g, hsa-mir-3926-1, hsa-mir-3936, hsa-mir-3939, hsa-mir-3941, hsa-mir-3942, hsa-mir-424, hsa-mir-425, hsa-mir-4257, hsa-mir-4263, hsa-mir-4281, hsa-mir-4285, hsa-mir-4295, hsa-mir-4306, hsa-mir-4308, hsa-mir-4315-1, hsa-mir-4315-2,
hsa-mir-4317, hsa-mir-4320, hsa-mir-4323, hsa-mir-4326, hsa-mir-4422, hsa-mir-4424, hsa-mir-4434, hsa-mir-4438, hsa-mir-4448, hsa-mir-4449, hsa-mir-4451, hsa-mir-4452, hsa-mir-4453, hsa-mir-4458, hsa-mir-4461, hsa-mir-4467, hsa-mir-4470, hsa-mir-4485, hsa-mir-4498, hsa-mir-4499, hsa-mir-449a, hsa-mir-449b, hsa-mir-449c, hsa-mir-4503, hsa-mir-4504,
hsa-mir-4506, hsa-mir-450a-1, hsa-mir-450a-2, hsa-mir-450b, hsa-mir-4517, hsa-mir-4519, hsa-mir-4523, hsa-mir-4526, hsa-mir-4535, hsa-mir-4633, hsa-mir-4635, hsa-mir-4639, hsa-mir-4640, hsa-mir-4644, hsa-mir-4647, hsa-mir-4651, hsa-mir-4654, hsa-mir-4655, hsa-mir-4659a, hsa-mir-4663, hsa-mir-4668, hsa-mir-4671, hsa-mir-4676, hsa-mir-4687, hsa-mir-4695,
hsa-mir-4698, hsa-mir-4699, hsa-mir-4700, hsa-mir-4707, hsa-mir-4709, hsa-mir-4720, hsa-mir-4721, hsa-mir-4722, hsa-mir-4723, hsa-mir-4727, hsa-mir-4729, hsa-mir-4730, hsa-mir-4738, hsa-mir-4741, hsa-mir-4744, hsa-mir-4748, hsa-mir-4753, hsa-mir-4755, hsa-mir-4761, hsa-mir-4771-2, hsa-mir-4774, hsa-mir-4775, hsa-mir-4777, hsa-mir-4779, hsa-mir-4782,
hsa-mir-4784, hsa-mir-4785, hsa-mir-4786, hsa-mir-4799, hsa-mir-4804, hsa-mir-486-1, hsa-mir-491, hsa-mir-499a, hsa-mir-5000, hsa-mir-5001, hsa-mir-5006, hsa-mir-5009, hsa-mir-500a, hsa-mir-500b, hsa-mir-501, hsa-mir-502, hsa-mir-503, hsa-mir-5089, hsa-mir-5090, hsa-mir-5091, hsa-mir-5094, hsa-mir-5095, hsa-mir-5096, hsa-mir-5190, hsa-mir-5192,
hsa-mir-532, hsa-mir-542, hsa-mir-548a-3, hsa-mir-548aa-2, hsa-mir-548ac, hsa-mir-548am, hsa-mir-548aq, hsa-mir-548ar, hsa-mir-548b, hsa-mir-548c, hsa-mir-548d-1, hsa-mir-548e, hsa-mir-548j, hsa-mir-548l, hsa-mir-548n, hsa-mir-548o-2, hsa-mir-548s, hsa-mir-550a-1, hsa-mir-550a-2, hsa-mir-550a-3, hsa-mir-551b, hsa-mir-554, hsa-mir-555, hsa-mir-556, hsa-mir-558,
hsa-mir-5581, hsa-mir-5582, hsa-mir-5584, hsa-mir-5587, hsa-mir-5588, hsa-mir-559, hsa-mir-562, hsa-mir-566, hsa-mir-567, hsa-mir-5682, hsa-mir-5687, hsa-mir-5688, hsa-mir-5690, hsa-mir-5697, hsa-mir-5706, hsa-mir-576, hsa-mir-578, hsa-mir-580, hsa-mir-583, hsa-mir-586, hsa-mir-589, hsa-mir-590, hsa-mir-591, hsa-mir-593, hsa-mir-595,
hsa-mir-597, hsa-mir-600, hsa-mir-601, hsa-mir-6070, hsa-mir-6079, hsa-mir-6125, hsa-mir-6165, hsa-mir-617, hsa-mir-618, hsa-mir-621, hsa-mir-624, hsa-mir-625, hsa-mir-627, hsa-mir-628, hsa-mir-630, hsa-mir-632, hsa-mir-635, hsa-mir-636, hsa-mir-638, hsa-mir-640, hsa-mir-644a, hsa-mir-647, hsa-mir-648, hsa-mir-6508, hsa-mir-6509,
hsa-mir-6511a-1, hsa-mir-6511b-2, hsa-mir-6512, hsa-mir-6513, hsa-mir-6514, hsa-mir-6516, hsa-mir-658, hsa-mir-660, hsa-mir-664b, hsa-mir-6717, hsa-mir-6727, hsa-mir-6729, hsa-mir-6734, hsa-mir-6735, hsa-mir-6736, hsa-mir-6739, hsa-mir-6740, hsa-mir-6741, hsa-mir-6742, hsa-mir-6743, hsa-mir-6748, hsa-mir-6749, hsa-mir-6750, hsa-mir-6761, hsa-mir-6762,
hsa-mir-6766, hsa-mir-6768, hsa-mir-6769a, hsa-mir-6770-1, hsa-mir-6770-3, hsa-mir-6771, hsa-mir-6775, hsa-mir-6778, hsa-mir-6779, hsa-mir-6782, hsa-mir-6784, hsa-mir-6793, hsa-mir-6799, hsa-mir-6801, hsa-mir-6806, hsa-mir-6809, hsa-mir-6810, hsa-mir-6816, hsa-mir-6818, hsa-mir-6819, hsa-mir-6821, hsa-mir-6822, hsa-mir-6824, hsa-mir-6825, hsa-mir-6827,
hsa-mir-6830, hsa-mir-6832, hsa-mir-6837, hsa-mir-6838, hsa-mir-6840, hsa-mir-6843, hsa-mir-6844, hsa-mir-6845, hsa-mir-6846, hsa-mir-6847, hsa-mir-6848, hsa-mir-6849, hsa-mir-6852, hsa-mir-6853, hsa-mir-6854, hsa-mir-6855, hsa-mir-6859-1, hsa-mir-6859-3, hsa-mir-6861, hsa-mir-6862-1, hsa-mir-6862-2, hsa-mir-6864, hsa-mir-6865, hsa-mir-6866, hsa-mir-6869,
hsa-mir-6870, hsa-mir-6871, hsa-mir-6874, hsa-mir-6876, hsa-mir-6877, hsa-mir-6878, hsa-mir-6879, hsa-mir-6881, hsa-mir-6888, hsa-mir-6892, hsa-mir-7106, hsa-mir-7107, hsa-mir-7110, hsa-mir-7111, hsa-mir-7150, hsa-mir-7161, hsa-mir-744, hsa-mir-760, hsa-mir-761, hsa-mir-762, hsa-mir-765, hsa-mir-7704, hsa-mir-7843, hsa-mir-7851, hsa-mir-7976,
hsa-mir-8055, hsa-mir-8064, hsa-mir-8066, hsa-mir-8085, hsa-mir-8086, hsa-mir-873, hsa-mir-876, hsa-mir-921, hsa-mir-922, hsa-mir-92a-1, hsa-mir-933, hsa-mir-939, hsa-mir-940, hsa-mir-943
